congenital fibrosis of the extraocular muscles
Drosophila melanogaster, Alliance of Genome Resources disease annotations

An ocular motility disease that is characterized by the inability to move the eyes in certain directions, droopy eyelids and eyes that are fixed in an abnormal position.

Identifier: DOID:0080143
Synonyms: CFEOM; congenital external ophthalmoplegia; congenital fibrosis of extraocular muscles; congenital fibrosis syndrome; congenital ophthalmoplegia; general fibrosis syndrome
Parent terms: is a physical disorder; is a ocular motility disease; is a ophthalmoplegia; is a Fibrosis
Child terms with annotated genes: congenital fibrosis of the extraocular muscles 1 (1); congenital fibrosis of the extraocular muscles 2 (1); congenital fibrosis of the extraocular muscles 3A (1)
Evidence codes: IEA electronic annotation

Associated genes (5):
- betaTub56D (beta-Tubulin at 56D): implicated via orthology, IEA based on TUB2 (Sce)
- betaTub60D (beta-Tubulin at 60D): implicated via orthology, IEA based on TUB2 (Sce), Tubb3 (Mmu)
- betaTub85D (beta-Tubulin at 85D): implicated via orthology, IEA based on TUB2 (Sce)
- betaTub97EF (beta-Tubulin at 97EF): implicated via orthology, IEA based on TUB2 (Sce)
- Klp31E (Kinesin-like protein at 31E): implicated via orthology, IEA based on Kif21a (Mmu)

Further genes annotated to more specific terms (1):
PHDP
